Organism: Drosophila melanogaster
Source: FlyBase gene groups

Members (23):
- GC (gamma-glutamyl carboxylase)
- Pisd (Phosphatidylserine decarboxylase)
- r-l (rudimentary-like)
- Ppcdc (Phosphopantothenoylcysteine decarboxylase)
- amd (alpha methyl dopa-resistant)
- Pepck2 (Phosphoenolpyruvate carboxykinase 2)
- Paics (PAICS bifunctional enzyme)
- SamDC (S-adenosylmethionine decarboxylase)
- Pepck1 (Phosphoenolpyruvate carboxykinase 1)
- CG5618 (uncharacterized protein)
- Tdc1 (Tyrosine decarboxylase 1)
- Hdc (Histidine decarboxylase)
- Tdc2 (Tyrosine decarboxylase 2)
- Coq4 (Coenzyme Q4)
- b (black)
- Uxs (UDP-xylose synthase)
- Mvd (Mevalonate diphosphate decarboxylase)
- Urod (Uroporphyrinogen decarboxylase)
- Gad1 (Glutamic acid decarboxylase 1)
- Odc1 (Ornithine decarboxylase 1)
- Ddc (Dopa decarboxylase)
- Odc2 (Ornithine decarboxylase 2)
- CG5793 (uncharacterized protein)

Gene group: Carboxy-lyases (CARBLYA)
Identifier: FBgg0000872
Parent terms: subgroup of Carbon-carbon lyases (CCLYA)
